Disease: short-rib thoracic dysplasia 14 with polydactyly
Species: Homo sapiens
Database: GenCC gene-disease validity submissions
Identifier: MONDO:0014688

Genes (1):
- KIAA0586 (KIAA0586): moderate (autosomal recessive, Ambry Genetics); strong (autosomal recessive, Genomics England PanelApp); strong (autosomal recessive, Labcorp Genetics (formerly Invitae)) PMID:26166481 PMID:26386044; strong (autosomal recessive, PanelApp Australia) PMID:26096313 PMID:26166481
